PD179813
Homo sapiens, Probes & Drugs

Targets (16):
- GABRA1 (gamma-aminobutyric acid type A receptor subunit alpha1): biochemical pActivity 5.92
- GABRA2 (gamma-aminobutyric acid type A receptor subunit alpha2): biochemical pActivity 5.92
- GABRA3 (gamma-aminobutyric acid type A receptor subunit alpha3): biochemical pActivity 5.92
- GABRA4 (gamma-aminobutyric acid type A receptor subunit alpha4): biochemical pActivity 5.92
- GABRA5 (gamma-aminobutyric acid type A receptor subunit alpha5): biochemical pActivity 5.92
- GABRA6 (gamma-aminobutyric acid type A receptor subunit alpha6): biochemical pActivity 5.92
- GABRB1 (gamma-aminobutyric acid type A receptor subunit beta1): biochemical pActivity 5.92
- GABRB2 (gamma-aminobutyric acid type A receptor subunit beta2): biochemical pActivity 5.92
- GABRB3 (gamma-aminobutyric acid type A receptor subunit beta3): biochemical pActivity 5.92
- GABRD (gamma-aminobutyric acid type A receptor subunit delta): biochemical pActivity 5.92
- GABRE (gamma-aminobutyric acid type A receptor subunit epsilon): biochemical pActivity 5.92
- GABRG1 (gamma-aminobutyric acid type A receptor subunit gamma1): biochemical pActivity 5.92
- GABRG2 (gamma-aminobutyric acid type A receptor subunit gamma2): biochemical pActivity 5.92
- GABRG3 (gamma-aminobutyric acid type A receptor subunit gamma3): biochemical pActivity 5.92
- GABRP (gamma-aminobutyric acid type A receptor subunit pi): biochemical pActivity 5.92
- GABRQ (gamma-aminobutyric acid type A receptor subunit theta): biochemical pActivity 5.92
